Regulator: Bcl6b (B cell CLL/lymphoma 6, member B)
Species: Mus musculus
Database: RegNetwork

Targets (2):
Bcl6, Gdnf
